# ER overload response (GO:0006983)

Organism: Homo sapiens
Source: miEAA, GO Annotations indirect mature

microRNAs (335):
hsa-let-7a-3p, hsa-let-7b-3p, hsa-let-7f-1-3p, hsa-let-7f-2-3p, hsa-miR-106a-3p, hsa-miR-106a-5p, hsa-miR-106b-5p, hsa-miR-10b-5p, hsa-miR-1185-1-3p, hsa-miR-1185-2-3p, hsa-miR-1207-5p, hsa-miR-122-5p, hsa-miR-1225-3p, hsa-miR-1228-3p, hsa-miR-1233-5p, hsa-miR-1246, hsa-miR-1247-3p, hsa-miR-1249-5p, hsa-miR-1250-3p, hsa-miR-1251-5p, hsa-miR-125a-3p, hsa-miR-125a-5p, hsa-miR-125b-1-3p, hsa-miR-125b-5p, hsa-miR-1264,
hsa-miR-1277-5p, hsa-miR-1285-3p, hsa-miR-129-1-3p, hsa-miR-1295b-5p, hsa-miR-1296-3p, hsa-miR-1297, hsa-miR-130a-3p, hsa-miR-130b-3p, hsa-miR-130b-5p, hsa-miR-135a-3p, hsa-miR-149-3p, hsa-miR-150-3p, hsa-miR-150-5p, hsa-miR-151a-5p, hsa-miR-153-5p, hsa-miR-155-3p, hsa-miR-155-5p, hsa-miR-15a-5p, hsa-miR-15b-5p, hsa-miR-16-5p, hsa-miR-17-5p, hsa-miR-181a-5p, hsa-miR-182-5p, hsa-miR-1827, hsa-miR-183-5p,
hsa-miR-184, hsa-miR-185-5p, hsa-miR-18a-5p, hsa-miR-1909-3p, hsa-miR-190a-3p, hsa-miR-1910-5p, hsa-miR-1912-3p, hsa-miR-192-5p, hsa-miR-194-3p, hsa-miR-195-5p, hsa-miR-1972, hsa-miR-1976, hsa-miR-199a-5p, hsa-miR-19a-3p, hsa-miR-19b-3p, hsa-miR-200a-3p, hsa-miR-203a-3p, hsa-miR-20a-5p, hsa-miR-21-5p, hsa-miR-211-5p, hsa-miR-2110, hsa-miR-2116-5p, hsa-miR-214-3p, hsa-miR-214-5p, hsa-miR-215-5p,
hsa-miR-216b-3p, hsa-miR-22-5p, hsa-miR-221-3p, hsa-miR-222-3p, hsa-miR-223-3p, hsa-miR-224-5p, hsa-miR-24-3p, hsa-miR-25-3p, hsa-miR-2681-3p, hsa-miR-26a-1-3p, hsa-miR-26a-5p, hsa-miR-26b-5p, hsa-miR-27a-3p, hsa-miR-28-3p, hsa-miR-28-5p, hsa-miR-29a-3p, hsa-miR-29a-5p, hsa-miR-29b-3p, hsa-miR-300, hsa-miR-301a-3p, hsa-miR-301b-3p, hsa-miR-3064-3p, hsa-miR-3065-3p, hsa-miR-3065-5p, hsa-miR-30a-5p,
hsa-miR-30b-5p, hsa-miR-30c-5p, hsa-miR-30d-5p, hsa-miR-30e-5p, hsa-miR-3135b, hsa-miR-3163, hsa-miR-3165, hsa-miR-3183, hsa-miR-3194-3p, hsa-miR-3198, hsa-miR-324-5p, hsa-miR-325, hsa-miR-329-3p, hsa-miR-330-3p, hsa-miR-335-5p, hsa-miR-33a-3p, hsa-miR-342-3p, hsa-miR-346, hsa-miR-34a-5p, hsa-miR-34b-3p, hsa-miR-3529-3p, hsa-miR-3606-3p, hsa-miR-3614-5p, hsa-miR-362-3p, hsa-miR-3622b-5p,
hsa-miR-3652, hsa-miR-365a-3p, hsa-miR-365b-3p, hsa-miR-3666, hsa-miR-3680-5p, hsa-miR-369-3p, hsa-miR-3692-5p, hsa-miR-374a-5p, hsa-miR-374b-5p, hsa-miR-375-3p, hsa-miR-377-3p, hsa-miR-382-5p, hsa-miR-383-3p, hsa-miR-383-5p, hsa-miR-3919, hsa-miR-3929, hsa-miR-3941, hsa-miR-3942-3p, hsa-miR-3945, hsa-miR-409-3p, hsa-miR-409-5p, hsa-miR-410-3p, hsa-miR-425-5p, hsa-miR-4252, hsa-miR-4253,
hsa-miR-4271, hsa-miR-4276, hsa-miR-4280, hsa-miR-4286, hsa-miR-4295, hsa-miR-4300, hsa-miR-4306, hsa-miR-4309, hsa-miR-4423-5p, hsa-miR-4430, hsa-miR-4434, hsa-miR-4465, hsa-miR-4474-5p, hsa-miR-4478, hsa-miR-448, hsa-miR-4486, hsa-miR-4510, hsa-miR-4516, hsa-miR-4531, hsa-miR-454-3p, hsa-miR-4639-3p, hsa-miR-4643, hsa-miR-4644, hsa-miR-4645-3p, hsa-miR-4649-3p,
hsa-miR-4649-5p, hsa-miR-4650-5p, hsa-miR-4651, hsa-miR-4659a-3p, hsa-miR-4659b-3p, hsa-miR-4677-5p, hsa-miR-4682, hsa-miR-4697-3p, hsa-miR-4723-3p, hsa-miR-4725-3p, hsa-miR-4728-5p, hsa-miR-4736, hsa-miR-4749-3p, hsa-miR-4753-3p, hsa-miR-4756-3p, hsa-miR-4763-3p, hsa-miR-4768-5p, hsa-miR-4772-5p, hsa-miR-4789-3p, hsa-miR-4789-5p, hsa-miR-4793-3p, hsa-miR-4795-5p, hsa-miR-4804-5p, hsa-miR-485-5p, hsa-miR-491-5p,
hsa-miR-5003-5p, hsa-miR-501-5p, hsa-miR-5011-5p, hsa-miR-504-3p, hsa-miR-504-5p, hsa-miR-505-5p, hsa-miR-508-5p, hsa-miR-5100, hsa-miR-513a-3p, hsa-miR-513b-3p, hsa-miR-513c-3p, hsa-miR-517-5p, hsa-miR-518c-3p, hsa-miR-5193, hsa-miR-5196-3p, hsa-miR-5197-5p, hsa-miR-548c-3p, hsa-miR-551a, hsa-miR-551b-3p, hsa-miR-558, hsa-miR-5587-3p, hsa-miR-5591-5p, hsa-miR-5683, hsa-miR-5690, hsa-miR-5691,
hsa-miR-5692a, hsa-miR-5692b, hsa-miR-5692c, hsa-miR-5693, hsa-miR-5697, hsa-miR-5702, hsa-miR-5703, hsa-miR-603, hsa-miR-605-5p, hsa-miR-6071, hsa-miR-608, hsa-miR-6083, hsa-miR-612, hsa-miR-6127, hsa-miR-6129, hsa-miR-6130, hsa-miR-6133, hsa-miR-616-5p, hsa-miR-622, hsa-miR-628-3p, hsa-miR-633, hsa-miR-638, hsa-miR-6500-3p, hsa-miR-6501-5p, hsa-miR-6504-3p,
hsa-miR-6512-3p, hsa-miR-653-5p, hsa-miR-660-3p, hsa-miR-661, hsa-miR-663a, hsa-miR-665, hsa-miR-6720-5p, hsa-miR-6722-3p, hsa-miR-6726-5p, hsa-miR-6728-3p, hsa-miR-6729-5p, hsa-miR-6731-5p, hsa-miR-6741-3p, hsa-miR-6746-5p, hsa-miR-6747-3p, hsa-miR-6749-3p, hsa-miR-6751-5p, hsa-miR-6752-5p, hsa-miR-6756-5p, hsa-miR-6760-5p, hsa-miR-6766-5p, hsa-miR-6769a-3p, hsa-miR-6769b-3p, hsa-miR-6771-3p, hsa-miR-6771-5p,
hsa-miR-6778-5p, hsa-miR-6780b-5p, hsa-miR-6785-5p, hsa-miR-6787-3p, hsa-miR-6794-3p, hsa-miR-6797-5p, hsa-miR-6803-5p, hsa-miR-6805-3p, hsa-miR-6807-5p, hsa-miR-6808-5p, hsa-miR-6809-3p, hsa-miR-6817-3p, hsa-miR-6819-3p, hsa-miR-6825-5p, hsa-miR-6833-3p, hsa-miR-6835-5p, hsa-miR-6842-5p, hsa-miR-6849-3p, hsa-miR-6862-5p, hsa-miR-6873-3p, hsa-miR-6875-3p, hsa-miR-6877-3p, hsa-miR-6880-5p, hsa-miR-6882-5p, hsa-miR-6883-5p,
hsa-miR-6884-5p, hsa-miR-6889-3p, hsa-miR-6893-5p, hsa-miR-7-5p, hsa-miR-7110-3p, hsa-miR-7110-5p, hsa-miR-7150, hsa-miR-7151-3p, hsa-miR-7160-5p, hsa-miR-744-3p, hsa-miR-744-5p, hsa-miR-766-3p, hsa-miR-769-5p, hsa-miR-7703, hsa-miR-7845-5p, hsa-miR-7850-5p, hsa-miR-8064, hsa-miR-8071, hsa-miR-8085, hsa-miR-8485, hsa-miR-877-3p, hsa-miR-9-5p, hsa-miR-920, hsa-miR-92a-1-5p, hsa-miR-92a-2-5p,
hsa-miR-92a-3p, hsa-miR-93-3p, hsa-miR-937-5p, hsa-miR-939-3p, hsa-miR-940, hsa-miR-942-5p, hsa-miR-96-3p, hsa-miR-96-5p, hsa-miR-98-3p, hsa-miR-99b-3p
